Compound: dopamine
Organism: Homo sapiens
Source: DSigDB
Evidence: approved drug, ChEMBL activity

Targets (10):
- DRD1 (dopamine receptor D1): Potency 251.2 nM; Potency 100.0 nM; Potency 51.7 nM
- MPHOSPH8 (M-phase phosphoprotein 8): Potency 1062.1 nM
- RECQL (RecQ like helicase): Potency 14125.4 nM
- HIF1A (hypoxia inducible factor 1 subunit alpha): Potency 10000.0 nM
- EHMT2 (euchromatic histone lysine methyltransferase 2): Potency 8912.5 nM
- HSD17B10 (hydroxysteroid 17-beta dehydrogenase 10): Potency 501.2 nM; Potency 31622.8 nM
- APEX1 (apurinic/apyrimidinic endodeoxyribonuclease 1): Potency 1584.9 nM; Potency 891.3 nM
- KDM4E (lysine demethylase 4E): Potency 15848.9 nM
- TP53 (tumor protein p53): Potency 12589.3 nM
- ADRA2A (adrenoceptor alpha 2A)
